Organism: Homo sapiens
Source: Enrichr library ChEA 2022
Set type: target genes near binding peaks of a transcription factor in ChIP experiments
Resource: https://maayanlab.cloud/chea3/

Genes (1636):
MCAM WDR81 MAP3K8 CC2D1B ZNF709 APBB1 KLHL27 NRL BRWD1 MCM2 TRIM7 ANKRD53 MX1 RBBP4 HIPK1 COL6A1 BTBD9 IFI6 SLC30A2 PLCL1 RGS16 ZFP36L1 RFFL TDRD3 LRRC37B
ZNF48 B3GALT5 NADK AMOTL1 MTA1 LIN9 VWCE RNF152 GRB7 GPCPD1 SSH1 RBM15 SPRED2 LEPROT SLC44A3 RERE SPOCK2 PI4K2A GPR153 RASSF2 PLXDC2 SFT2D3 HSPB1 INF2 PRKCQ
ZNF771 ENO1 GPR161 ZNF212 GNAQ SMAD7 ZC3H12A CSNK1G2 MARCKSL1 KLHDC4 ZC3H14 FAM120A NBPF1 EPHX1 IRS1 HDGF RAI1 SH2D6 GALNT2 DHX9 CCDC69 SIK1 STIP1 ZBED5 ABTB2
AHNAK ITGB3BP MED13L MARK2 NDST1 SVIL SLC2A4RG KCNH8 FERMT3 HHAT HES2 HRAS MAGI3 LRP8 RPA2 PRDM2 SNX15 HMGA1 DEGS1 ABCD3 SPATA20 WDR88 PIK3R2 PHF3 SLC7A5
MMEL1 EGFLAM PLEKHO1 PLXNC1 STK35 TADA1 SRPK2 DNTT DNTTIP2 TES AFTPH ADAMTS8 BMI1 TFAP2E PDE7B TRPS1 USP45 USP24 ZBTB42 CLSTN1 TRIM55 PIM3 TTC28 DR1 FBRSL1
USP47 WNT7B ZNF646 CARNS1 RAP1GAP2 GOLGA8B POMT1 DCXR CLK3 UMODL1 UAP1 ANTXRL SEC61A2 ZNF839 BCAR1 ORAI2 FAM20B BAHD1 PRDM8 NUDT5 PIK3R1 KLK1 NOTUM OPN1LW ACTG1
ZNF550 GATA3 MSL2 CD7 LRRC8D VGF NUDT22 CLU NOSTRIN MNT SHF OCEL1 JUN EIF3A SPEN RNMT ANKK1 MAP2K3 BAG3 SPRY1 SCCPDH PPP1R9B FGF9 OSBPL5 LMNB1
TBC1D10C RPAP2 SEMA4D SLC27A3 BCL6 CHID1 SH3BP2 IRF2BP2 ZNF395 RASGRP2 HLF CMTM4 WNT6 SULT1A1 MYO5A MBLAC1 ACTR6 GFI1 WEE1 ARHGAP25 REPIN1 ZNF236 CHD1 ARHGAP30 PTPN13
CD82 BRD7 WDR64 CDHR2 RER1 S1PR4 CHST11 ARPC5 CHD1L TP53INP2 VPS37C HNRNPA1L2 AMDHD1 AUTS2 UBTF TNFRSF18 EFNA3 SP100 PHF13 DLL4 SLC43A2 ARHGEF17 SMC4 GPR157 TM2D1
ACBD6 DENND4B CCDC6 PRR7 COG2 BAZ2B ACVR1 GLTPD2 ATP2A3 IGSF9B POC1B PDIA4 TTC31 PLD6 FLI1 SLC25A10 STK11IP RNF169 DPYD CBR3 NAP1L1 BCL11A B4GALT3 TGFB1 PEX10
EEF2K PER1 TRAF1 MINPP1 RASA3 PITPNM1 TIRAP GPHN PRKAB2 EXOC6 ADO ZBTB7B IGFBP5 CHST10 SORT1 TAF5L CCDC88C PSMB4 INTS6 PRDM13 MAL DHCR24 DIDO1 TRIM14 COMTD1
RCOR3 MPZL1 TMC8 TBCC RGS12 NR4A3 TAF8 ITPR2 KLF12 CREG1 ZNF652 METTL9 CPEB2 BAZ2A AJAP1 FBXL14 PTP4A1 IER5 TMEM25 RBM34 HNRNPR SLC16A6 KCNK18 PANK1 BCL11B
ZNF217 CDK13 TCF7L2 BTBD6 TMEM39B ZDHHC5 ACSF3 FIBP FGFR1 ST3GAL3 RNF115 BCL2 WNT8B NDUFB9 TESK2 IRX5 DEFB136 ZNRF1 SLC17A7 ZFPM1 DYRK2 ATN1 VCAN KCNN1 PUM2
TLE4 SPPL3 CLMN CXXC5 NINJ2 PHC2 CNNM3 BTG2 RNF2 MTMR6 SLC44A5 ERC1 PTPRA TCP10L INPP5B MAP3K14 DAND5 FURIN LRCH1 SLAMF6 SLC25A24 PRPSAP2 SH3TC1 ATF3 GALK1
PIAS1 CYB5R3 KIF11 DDHD1 POLG MRPL9 STXBP1 ZRANB1 KCNAB2 HYLS1 MAP7D1 LBH CRYAA ADAMTS17 EEF1A1 SLC25A18 SP7 MCEE CD59 MOSPD3 CDC42SE2 BTG1 NRN1 MIF ECE1
EXTL2 MGAT3 SLC29A1 ILDR2 ISYNA1 NAGLU PPIH IL17D ZCCHC2 APOH GLIS2 PYGM SLC30A1 INPP5K SLC16A9 TOX MYEOV PHYH ANP32A PHF10 SERBP1 CHST5 AMBRA1 GADD45A KIAA2013
IKBKE NUP160 BET1L SESN2 SPSB1 CPT1A MLLT3 NR2C1 NR4A1 SNAP47 SH2B2 HNRNPF KLF6 ZDHHC18 PABPC4 LAIR1 ADD1 KDM2A ZNF232 FUCA2 GPR84 SMOX SPRY2 ATP8B2 USP33
SSBP3 MAD2L1BP GNGT2 EWSR1 DDI2 MEIS2 DUSP2 ACBD5 DGKH TSPAN14 KLF9 TMPRSS13 GCLC ODF2L PAWR DEDD2 STXBP3 ZP3 FCRLB ZCCHC17 DDIT4 CALM3 TMEM156 CAPRIN1 ZNF439
CHFR MGST3 ZNF563 DISP2 FOSL2 CTSD PLEKHG2 TOPORS BCOR AP3M2 KLF16 DYNLL2 NPAS4 RGMB WASL FASN CREM FER SLC12A6 TRIM33 RNF166 ADCY3 MAP3K9 ZC3H4 TIPIN
CCNE2 RNASE12 FNBP1L RPL27A UBC KLHL2 MIDN RAP2B BAHCC1 ADAMTSL4 CORO6 PPA1 ACTB MICB TPM3 KBTBD11 ACADSB BHLHE41 OPN3 PNRC2 PTPMT1 IFIT3 EIF2AK1 WDR74 RLF
SFMBT2 RNPEP HYOU1 NOTCH3 SLC48A1 SLC43A1 AFG3L2 TESK1 PDE4DIP SBK1 CR2 EMP3 ZFP36 FBXL3 GPX5 PPP2R5C SOCS1 HIVEP1 IL15RA AKNA PTTG2 MRC2 TMEM201 FUCA1 SRM
C2CD2L ZNF593 ZNF487 LCMT1 GAL3ST4 MAPKAPK2 TLX3 CNN3 WDR5 CHST12 S100A10 LGALS8 DENND2D GAD2 KLC1 TK2 ZNF213 USP46 PFN3 TMC2 NHERF1 ADK CTNNBIP1 TPM1 CHD2
FAM117B GEMIN7 BCL7A APOA1 SOX17 FOS ASPH CD248 USF1 AP2S1 SRCAP ZNF699 LRP3 FDX1 TLCD1 PDCD1 BSG SLC2A13 RUNX1 MYOZ3 WDR47 ARHGAP17 HNRNPU LIMK1 H6PD
BAD NEK7 MANEAL ACTN1 FLNA ARHGAP5 SCGB1C1 ISG15 DUSP16 PFKFB3 LCLAT1 CAPRIN2 HES5 CYP11A1 CLPP CR1 BHLHA15 FAT4 TAF4 ANKRD42 ZCCHC24 TOB2 PRDX1 FXYD2 ZFYVE9
BRD1 PI4KB TMEM63A WDTC1 CST5 PARP6 GNG7 PPP2R5A FRYL TRIM58 NME2 CFLAR STAT5A UBTD1 ICAM1 SSTR3 MEAF6 NFRKB CEP68 DNAJB12 PPOX RINL SLC35E1 SFRP5 APLP2
ZNF584 GNAS CD81 TTLL7 SLC9A8 ITPRIP TMEM183A ARID1A GIGYF1 ETV3 PELI1 RRAGC KTN1 GRAP CCDC9 WBP1 LRTM2 RUNX3 SLC19A1 ATG16L2 ARIH1 ODF1 SNRPA ALDH4A1 FGR
CD1C FBRS CKM PLXNA2 GNB1L TMEM179B USP6NL LDB1 TMTC4 PDIK1L TAF12 CD44 ACAP3 TERT CHADL RRM2 TBC1D20 NIPAL3 RHOG NFKBIZ ZNF878 EPB41 RIPK1 ROM1 GRAMD4
UBXN2A RORB ZNF623 FZD1 CAMK1 ST3GAL5 LETM1 PTMA CORO2A CLCC1 RNF187 LIME1 MYC DNM1L SGMS1 SBNO1 RAC3 SAP30L PIF1 ARHGAP12 ATP13A2 MPPED2 GNG4 TRABD SETD1A
TNFAIP3 TNFSF9 TCEA3 ABLIM1 GRK7 KDM4C SEMA6C AKT1 PLXNA1 ZBTB48 OTUD3 NPAT BRD2 SACK1A POU2F1 CDKN1A RELA TMEM278 VPS72 CDC123 BCL9 PLCB2 SIRT1 FOXJ2 KHDRBS1
TOB1 KLF13 HES1 PHGDH RNF19B NPHP1 GUCY2D MAPK9 YY1AP1 ISCU TIGD3 SLC12A7 ZBTB7A SH3BGRL3 ZFYVE21 LRRC24 LRRC41 ID3 HFM1 RBM38 SREBF1 DCTPP1 FAS CCDC28B ATP13A3
ERMP1 ARHGEF3 KCTD5 RUFY2 BAZ1A RNF126 PRSS2 ANKH HMGN2 MED26 GRB2 KCNQ5 ZNF558 STX6 CD1D NRGN ANKRD13D LINS1 ZHX2 PSD4 MAP1A SIDT1 AKAP7 FUT4 MAP2K1
STAMBPL1 CACYBP CNP GNB2 RPL13 CSGALNACT2 ANO8 APBA1 HHEX SAMD11 KCNK5 PIM1 GSTA4 ALLC STK11 NRSN2 TMCC2 SP1 ATP6V1F PAFAH2 FAM76A SLC25A33 ZFHX3 TMEM181 CBX7
FOXD2 ASF1B ATP1B1 SRI ARRDC2 ZNF362 COL9A2 SKIL RNF19A ZZZ3 MDM4 PLEKHA5 TNFRSF4 CLSPN POR MAN2A1 OVOL1 MOV10 GAL SCYL1 ABCB10 CD2 CISD1 IGFBP2 TARDBP
NHLH2 NASP ZNF292 RPL28 TXN2 GRID2IP NR4A2 PHLDB1 GIT1 MIB2 PTDSS2 JARID2 PVRIG RNASE4 FRAT1 L3MBTL3 SNAPC4 SLC17A9 KDM2B GDF6 HMG20A ELOVL5 ATP6V0A1 EIF5A2 MYOZ1
XRCC5 PARP10 QTMAN WDR54 PDE4A ARL5C PARK7 NPHP4 DGKA INPP5D FBXO42 ANKRD23 CREBL2 STX16 CASP6 MXI1 ARID4B SLC3A2 SLC25A22 KLHL17 SCRN1 MLLT6 ERCC5 GSX1 ZNF595
MORN3 ZFP36L2 VIM GPR137 QSER1 ZNF750 SLC32A1 RRAS2 LCN12 FKBP5 RNPEPL1 NKD2 ADCK2 MAN1A1 PCOLCE ZNF33A IPO5 LEF1 DYNLRB1 BID VEGFA PHLPP2 MTF2 ACACB ICMT
NLRP12 RCN1 HIVEP2 TOR3A VANGL1 SKI KLHL30 KLHL21 ACSS2 SET RAVER2 BHLHE23 EP300 UTRN GSPT1 CMTM2 DEDD UTP3 PAQR7 TAF4B STMN1 PLXND1 YY1 GPR17 PTGES3
SIT1 PPP3CB RELB TTC24 MLLT11 SLC25A39 NAP1L4 MAP2K2 AAAS IRF2 FBXL22 XPR1 RCC2 PGM2L1 SFN EDARADD FIS1 REEP3 SSC5D APAF1 ST6GALNAC3 TTYH3 CYB561D1 LEMD3 LTC4S
GXYLT1 ITGB1 TRIM8 P4HA1 DDX6 CIRBP LDLR PRR14 ADAM11 PIK3CD TIMM13 GPI CDKN2C UBE2O EML2 PDE3B CAMK2G ZNF567 PKP4 E2F8 MFRP MCRS1 CTDSP2 FBXO34 KRABD2
C1QTNF6 AMD1 FAM135A CDC42SE1 AP4E1 ADM L3MBTL2 TCF3 SDF4 HAAO SUSD2 ANP32E FAM53B ESCO1 ZMPSTE24 HPSE TJP1 MIPEP FOXP4 RAP1GAP SYTL3 TGIF2 NAA25 ADAR CRTC2
LDHD STAT1 PKN1 CDT1 CLDND2 PTGER4 TRIM36 SIPA1L1 RNF141 PTPN12 ZC3H7A SOX12 TTC39C THAP3 ARID3A ZC3H3 ARID5B PHPT1 NECAP2 DYM ITPK1 ZNF143 ABHD12B GNB5 EFEMP2
YTHDF2 TLE1 LMO4 POLR1D TBKBP1 FOXJ3 ARHGAP21 TGOLN2 NEUROD2 LETMD1 MKNK1 CD72 MAPK6 CD244 CCDC57 FAM78A SLC35C1 JTB TNFRSF1A TMPO HES7 RFC2 EIF4A2 ARID1B ORAI3
RBM25 ANKRD35 EIF5 ADA CYP2B6 TYW3 DEGS2 RIN1 SH3GLB1 BAG2 POGK HSF1 ERCC1 UBXN4 RCOR2 FASLG CES2 PAX3 JAK1 KCTD1 RAB3A CXCR4 HS2ST1 ANKRD9 SLC25A25
MAD2L2 CEP350 SLIT1 TSPYL2 LRRC8B MTHFR MNAT1 JUNB CHAC1 KCNA3 ZBTB40 IMPDH1 ELF4 SHANK1 ZSWIM6 MUS81 IL4 SLC30A7 MRPS27 SRL RALGDS HSPA6 ECM1 TNFRSF10A MDK
PHF2 DBP SERINC2 YWHAE TNFRSF10C TMEM160 QSOX1 SIN3A TSHZ1 SMG7 SUSD4 KLC2 SLC38A2 PDP2 FAR1 GALNT9 XBP1 UNC5CL ZMYND11 RBM4 GGA2 NAA50 HS3ST3B1 WBP4 ZC3H12C
LPCAT3 ILF2 NENF INPPL1 ANP32B UBASH3B PGD TMEM41B KDM3A CARD9 IFFO2 KATNA1 ECHDC2 EMID1 AP3D1 PGLYRP4 PKN2 YRDC IKZF1 PGAM1 ADIPOQ ARGLU1 FAM171A1 SLC2A8 TNFRSF14
TTF2 NFIB IFNA6 JUND SLC7A1 USP1 TDRKH ALDH9A1 PHLPP1 HK2 CSK ZNF467 EXD2 ERLIN1 DTX1 BDH1 DDX50 BTBD19 AKR1A1 BNC2 MYB STAU2 LIN54 GDI2 CAP1
POU3F3 SOX4 ITPKB CROCC DERL3 ZFYVE27 ZNF148 ATAD3A AGPAT3 SLC2A11 KCNMB4 CLK2 ZAP70 MYO7A PURA TMBIM1 GRK5 DVL1 PUSL1 SCO2 VEZF1 KDM5B LEMD2 CTF1 RASSF5
RPL22 ALKBH5 EXPH5 DCAF6 HDAC7 DCAF11 ST8SIA4 GZF1 WDR37 ACP6 TPM4 CNN2 CALM1 RAB35 PTP4A2 ELOVL6 F3 NSMCE4A CA5A PRP4K SSX2IP MTF1 DNAJA2 EGR2 SLC7A6
EEA1 CDKN1B SLC39A1 SETD1B IGF2BP3 CD300A SLAIN1 U2AF2 MICAL1 NRP1 CBFB AKAP1 CAPZB WNK1 KLHL31 SLC6A9 FADS3 CKAP5 TAF3 UCK2 RBM17 VPS52 CDH2 SLC25A1 OXR1
MMP23B DCPS EGR1 ORAI1 LIMD2 ZNF655 ELOVL1 TCF7 WFS1 PGBD3 TLE3 CSNK1E SHISA2 NRF1 RBM26 ADAM10 LBR WDFY2 CNFN PDZD8 APC2 CCR10 MAML3 SNX27 HERC4
BEST4 ITPRIPL1 ABI1 GLUL ZFYVE28 PARD3 SMARCA4 BCR PIAS3 IL10 RPS27 LRRFIP1 USPL1 KCNK9 SYCE1L ATE1 QKI VPS37B VWA2 SLC1A4 TIMM22 KCTD3 EDEM3 KIF1B TARBP2
CLPTM1L B3GALNT2 CCDC85B CRTC3 ZNF628 CBX8 ZNF764 TLR5 UHRF1 RCBTB2 ZNF827 CBX4 LUZP1 ALCAM RASSF1 CDR2 SPON2 TOR1AIP1 BBC3 LTB SRRM1 SMARCC2 SIRT4 GRHL3 ZIC2
CDC20 SIVA1 AKR7A2 ZNF704 RAB33A CFDP1 PRMT6 BACH2 ZNF611 FOXK2 VPS13D DPP8 SSBP4 DNAJC4 ID2 NANOS1 FAM163B EP400 SESN1 TNK2 AIDA SLC37A1 ARHGEF19 DBNDD2 CRELD2
ASH1L POGZ UBE4B ADD3 SNRPA1 SEMA7A PMF1 RPS19BP1 NOSIP CSNK1D DDX54 ZMYM2 RREB1 HSD17B1 HS6ST1 TPRG1L NCKAP1 DAZAP1 ST3GAL1 CLIC1 DDC RAB6A MRPS16 CCDC7 GATAD2B
NFKB2 KBTBD7 PRR12 HDAC4 MLPH CD3E REXO2 NFYC RFX1 IFIT5 MYO1C DUSP6 ARID3B TMC6 MXD4 ATXN3 SYTL1 SEPHS2 FIGNL2 HK1 MEIG1 FKBP4 TMEM177 KPNA2 MYH9
GLCE NDUFS5 GNB1 LACTB POU3F2 VAPA LIN7C CNOT6L SLURP1 SHOC2 STK40 ZMIZ1 DNAJC6 LTBP3 CDC42 APOBEC1 RHOU KSR1 RCC1 HES4 BTRC UPF3A AURKAIP1 LRFN4 PACS2
IER2 ASNSD1 PEF1 AXIN2 DDX20 ING1 ZC3HAV1L NOL9 PINK1 ITGA4 MRPL34 RNF215 HP1BP3 ARHGEF12 PIK3IP1 SAP25 ATXN2 DUSP10 ATP9B CRYGN YBX1 GOLGA3 KCNC4 NAA16 IGF1R
CELSR2 SLC35D1 CNIH4 FBXO6 ECHDC1 CAMKK1 PLEKHG1 TMEM200B HECTD3 MKNK2 PTPN18 SNAPC1 KDM1A PPARGC1B CDK17 TRIM27 MAN2A2 CTDSP1 SPAG6 TTLL2 BHLHA9 RCN2 PABPC1 RSPH6A EFHD2
RNF11 EGR3 MAPK1 CCBE1 AHDC1 RHOF ZSWIM5 PLEKHH3 RCOR1 LZTS2 DOCK7 HNRNPL CDV3 CD8A DCAF5 EIF6 EIF2B3 BCL9L DDX17 CCDC92 WNT10A PTPRU RAB34 MYCBP2 NUDT8
HES3 URGCP CHMP7 PLK1 ZSCAN22 ERAP1 LNPEP RCSD1 RRBP1 TFEB THRAP3 NFIC TUBA1B CIC AFG2B ELK4 CNIH2 AKT3 TRIM62 IPO4 SELPLG PMM1 CNNM2 KIAA0753 STOX1
CORO1C UBR3 DOHH FLVCR1 PIK3C2B LSM10 HIP1R MCL1 DDX59 OR10T2 HIVEP3 SFMBT1 LCOR SIK2 ZNF665 VPS18 PGPEP1L PARP1 EIF4G2 PDE8A SERPINH1 GRIN1 ITGAE ARHGEF2 DUSP12
MTHFSD IFNGR2 AKAP8L RARA LYL1 PAFAH1B2 IRS2 TRIM13 WAS KCTD7 MIER1 SLC1A5 SAMD1 OR10AD1 UNC45B ZBP1 C1RL ZNF786 CTH RBPJ BRD3 CUX1 IL10RA EIF4G1 STX2
KLF10 FOXC1 N4BP2L1 FANCF AMZ1 GCNT4 SLC23A2 TPST2 USP48 TET3 EPHA2 BRD4 POU6F1 TRIB3 HEXIM1 GPBP1L1 GNPDA1 PLK3 RHOBTB2 OTUD1 CTBP1 ICOSLG DIABLO PRX GTF2A1
CAMTA1 PRDM1 DLAT BMF VAMP1 PSTPIP2 INHBC DCUN1D2 TMCO4 SLC39A10 UPB1 TAS2R50 CASP9 UBE2J2 COL20A1 MICA ZNF821 DPYSL2 STK24 ATF1 ZYG11B SSU72 SH2B3 TIGD2 ZNF692
ANKRD11 NOTCH1 CLIP2 ZNF629 USF2 LENG1 HMGB1 CLIC4 ACOXL PRPF38B YPEL4

Gene set: KDM2B 26808549 Chip-Seq HPB-ALL Human
Study: PMID:26808549
